Gene set: adrenal gland disease
Species: Homo sapiens
Database: Harmonizome dataset DISEASES Text-mining Gene-Disease Association Evidence Scores
Description: An endocrine system disease that is located_in the adrenal gland. (Human Disease Ontology, DOID_9553)
Set type: disease
Association: gene-disease associations from automated text-mining of biomedical literature
Measurement: association by text-mining

Genes (313):
POMC, CRH, REN, CYP11B2, NR3C1, CYP11B1, SST, NR3C2, CYP21A2, PRKAR1A, HSD3B1, PRL, AIRE, HSD11B1, INS, TRH, PDE11A, HSD11B2, GHRH, SERPINA6, KCNJ5, NUDT10, AVP, GIPR, SULT2A1,
ARMC5, GIP, MC2R, IGF1, PRKACA, GNRH1, SSTR5, PDE8B, WFS1, MEN1, AVPR1B, LEP, BGLAP, SLC12A3, SSTR2, CISD2, CLCNKB, GNAS, PRKCA, CALCA, STAR, CRHBP, CHGA, CYP11A1, KCNJ1,
SSTR1, PTH, FDX1, HSD17B6, NPPA, HSD3B2, GHRL, GCG, ACE, GAST, SYP, KCNK9, SHBG, CYP3A4, AGT, PTPN22, MICA, NR0B1, ACBD3, CRHR1, CORT, ENO2, GH1, SLC12A1, GHSR,
ALPL, GHR, AVPR1A, ALPG, ALPP, ATP2B3, ABCD1, SCG5, BSND, CYP2B6, HLA-DRB1, CTLA4, RBAK, NPS, NR5A1, HLA-DQA1, VWF, ALB, CACNA1D, MGP, TPO, CLEC16A, PRKAR1B, MC3R, ZNF226,
MC4R, SLC26A3, GABRA6, CYP17A1, GAD2, NPY, SSTR4, ATP1A4, SCNN1G, SNHG29, IGF2, WNK4, IL6, F8, CYP27B1, PPARG, LHCGR, CIITA, ADAM3A, CRHR2, TG, IFIH1, KCNK3, UFC1, PTPN3,
AGRP, DNAH8, SNED1, POR, TP53, PGR, MC5R, MGAM, SMUG1, HLA-C, INHA, CLEC2D, CYB5A, OSBPL9, PPIG, DDC, NLRP1, BMP4, F10, PTPN12, PTPRD, SCNN1B, WNK1, KL, ADD1,
VIP, GAL, HLA-DMA, CYP1A2, INSR, ADCY2, PFKL, LEPR, TSC22D3, PCP4, FKBP5, TPH1, PTPN11, CLASP2, MRGPRX2, PRKAR2B, MIER1, DRD2, PCSK2, HAT1, CYP2A6, ATP1A1, TXN2, LPL, CREB1,
PCSK1, GNA12, CRY1, FGF23, UGT2B28, RET, TRPM6, ALDOB, PLG, CRY2, CREM, SERPINC1, TXNIP, STXBP5, HDAC2, FGF21, SERPINE1, PGK1, C4A, AAAS, SLC25A17, ABCC9, TSGA10, NLRP5, HLA-DQB3,
FCRL3, HYLS1, HLA-B, WDR11, FDXR, HLA-DQB1, MVD, SIAE, SLC5A8, CBLIF, HLA-DRB5, HLA-E, CYREN, GIMAP5, AP1G1, PLEKHG5, HLA-DRB4, CD79A, HLA-A, HLA-DPB1, PDCD1, SGK1, CXCL10, LHX4, CASR,
NSD2, ARHGEF12, PAK3, ABCD2, ORM1, MINK1, CXCL11, PGM3, BEAN1, HIF3A, MKI67, PDXP, GAD1, TRIM24, SUMO4, CYP2D7, IFNA1, CLN3, MTO1, CYP2D6, FOXRED1, ARSH, SSR2, STAT4, ACKR1,
TBC1D1, SOX3, CD274, LIFR, GCNT2, LARS1, FLAD1, MSH5, ALDOA, OXT, CYP2C9, HESX1, TNFRSF4, FCGR3B, ADRB2, PPT1, PAH, SLC5A4, PBK, CALM3, CALM2, ZNF222, CALM1, SCNN1A, CACNA1H,
NR4A2, TRPM7, HTR4, TRHR, CYTL1, GK, GUSB, MRI1, NAGS, HPN, DNASE1L3, MED12, KCNE1, CLDN8, KCNE3, ARRB1, PDYN, P4HTM, KNG1, PTTG1, SOX6, F2, A4GALT, GRM3, TM4SF5,
MLX, SUDS3, COL1A2, MLANA, F3, LATS1, H6PD, IVD, SSTR3, SIX2, RETN, CEL, LRRC25
